Gene list: spindle assembly checkpoint (GO:0071173)
Organism: Caenorhabditis elegans
Source: WormEnrichr library GO Biological Process GeneRIF
Set type: genes linked to the term through PubMed papers that mention both

Genes (15):
- mdf-2 (HORMA domain-containing protein;Mitotic spindle assembly checkpoint protein MAD2A)
- san-1 (BUB1 N-terminal domain-containing protein)
- npp-5 (Nuclear pore complex protein 5)
- dhc-1 (Dynein heavy chain, cytoplasmic)
- hcp-2 (HoloCentric chromosome binding Protein)
- mdf-1 (uncharacterized protein)
- cyb-3 (G2/mitotic-specific cyclin-B3)
- plk-1 (Serine/threonine-protein kinase plk-1)
- zyg-11 (Early embryogenesis protein zyg-11)
- fzy-1 (WD repeat-containing protein fzy-1)
- spdl-1 (Spindly-like protein spdl-1)
- pch-2 (Putative pachytene checkpoint protein 2)
- bub-3 (Mitotic checkpoint protein bub-3)
- hcp-1 (HoloCentric chromosome binding Protein)
- bub-1 (Mitotic checkpoint serine/threonine-protein kinase bub-1)
